# protein histidine kinase activity

Organism: Dictyostelium discoideum
Source: Gene Ontology annotations
Aspect: molecular function
Evidence codes: IBA biological aspect of ancestor; IEA electronic annotation

Catalysis of the reaction: ATP + protein L-histidine = ADP + protein phospho-L-histidine.

Genes annotated directly (2):
- dhkJ (HisK family protein kinase): enables, IEA; IBA
- DDB_G0280193 (hypothetical protein): enables, IEA; IBA

Genes annotated directly: enables, IEA (14):
- DDB_G0273339 (hypothetical protein)
- DDB_G0273811 (hypothetical protein)
- dhkA (HisK family protein kinase)
- dhkB (HisK family protein kinase)
- dhkC (HisK family protein kinase)
- dhkD (HisK family protein kinase)
- dhkE (HisK family protein kinase)
- dhkF (HisK family protein kinase)
- dhkG (HisK family protein kinase)
- dhkH (HisK family protein kinase)
- dhkI-1 (HisK family protein kinase)
- dhkK (HisK family protein kinase)
- dhkL (HisK family protein kinase)
- dhkM (HisK family protein kinase)

Further genes annotated to more specific terms (3):
- DDB_G0291424 (hypothetical protein)
- dokA (histidine kinase)
- DDB_G0270056 (hypothetical protein)

Identifier: GO:0004673
Synonyms: histidine kinase activity; protein-histidine kinase activity
Parent terms: is a protein kinase activity; is a phosphotransferase activity, nitrogenous group as acceptor
Child terms with annotated genes: phosphorelay sensor kinase activity (18); transmembrane receptor histidine kinase activity (1)
